# NSC-93401

Organism: Homo sapiens
Source: DGIdb

Targets (5):
- BRCA1 (BRCA1 DNA repair associated): DTC
- HPGD (15-hydroxyprostaglandin dehydrogenase): DTC
- RAB9A (RAB9A, member RAS oncogene family): DTC
- SMN1 (survival of motor neuron 1, telomeric): DTC
- SMN2 (survival of motor neuron 2, centromeric): DTC
